Organism: Homo sapiens
Source: Probes & Drugs

Targets (12):
- CASP1 (caspase 1): biochemical pActivity 4.46
- CASP3 (caspase 3): biochemical pActivity 4.85
- HTT (huntingtin): biochemical pActivity 4.9
- ABCC4 (ATP binding cassette subfamily C member 4 (PEL blood group)): cellular pActivity 5.09
- PTGS2 (prostaglandin-endoperoxide synthase 2): modulator
- TSHR (thyroid stimulating hormone receptor): biochemical pActivity 5.3
- CASP4 (caspase 4): biochemical pActivity 5.7
- CASP9 (caspase 9): biochemical pActivity 5.74
- CASP5 (caspase 5): biochemical pActivity 5.59
- LMNA (lamin A/C): biochemical pActivity 5.6
- GAA (alpha glucosidase): biochemical pActivity 4.9
- PTGS1 (prostaglandin-endoperoxide synthase 1): modulator; cellular pActivity 6.05

Compound: FELBINAC
